# ABpraapp

Organism: Caenorhabditis elegans
Source: WormBase anatomy annotations

embryonic cell

Genes expressed here (6):
- pes-1 (Forkhead box protein pes-1): WBPaper00001926
- hlh-2 (Helix-loop-helix protein hlh-2): WBPaper00002826
- hcp-3 (Histone H3-like centromeric protein hcp-3): uncertain, WBPaper00005281
- egl-18 (Putative transcription factor egl-18): WBPaper00004833
- elt-6 (Transcription factor elt-6): WBPaper00004833
- ten-1 (EGF-like domain-containing protein;Teneurin-1;Tox-GHH domain-containing protein): WBPaper00025239

Genes expressed here: WBPaper00040986 (28):
- die-1 (C2H2-type domain-containing protein)
- F16B12.6 (DUF7747 domain-containing protein)
- isw-1 (Chromatin-remodeling complex ATPase chain isw-1)
- lsy-27 (Zinc finger protein lsy-27)
- sdc-2 (Sex determination and dosage compensation protein sdc-2)
- ceh-21 (Homeobox protein ceh-21)
- lin-13 (Zinc finger protein lin-13)
- elt-1 (GATA-type domain-containing protein;Transcription factor elt-1)
- B0310.2 (C2H2-type domain-containing protein;Putative zinc finger protein B0310.2)
- attf-2 (AT hook Transcription Factor family)
- hsp-3 (Heat shock 70 kDa protein C)
- hlh-3 (Helix-loop-helix protein 3)
- T22C8.3 (C2H2-type domain-containing protein)
- tbx-11 (Putative T-box protein 11)
- hmg-1.2 (High mobility group protein 1.2)
- nfyb-1 (Nuclear transcription factor Y subunit nfyb-1)
- swsn-7 (ARID domain-containing protein;SWI/SNF chromatin remodeling complex subunit swsn-7)
- egl-27 (Egg-laying defective protein 27;GATA-type domain-containing protein)
- skr-8 (Skp1-related protein)
- tlp-1 (Zinc finger protein tlp-1)
- mep-1 (MOG interacting and ectopic P-granules protein 1)
- unc-130 (Forkhead box protein unc-130)
- sup-37 (C2H2-type domain-containing protein)
- cnd-1 (Neurogenic differentiation factor 1)
- aptf-4 (Transcription factor aptf-4)
- ZK185.1 (C2H2-type domain-containing protein;Coiled-coil domain-containing protein 52)
- mml-1 (BHLH domain-containing protein;Protein WBSCR14 homolog)
- fkh-4 (Forkhead box protein fkh-4)

Identifier: WBbt:0006335
Parent terms: is a embryonic cell
